# Fibrinogen Assay

Organism: Homo sapiens
Source: Harmonizome dataset DisGeNET Gene-Phenotype Associations
Set type: phenotype
Association: gene-phenotype associations curated from genetic association studies
Measurement: genetic association by data aggregation from genome-wide association and other genetic association studies

Genes (50):
- ACAD10 (acyl-CoA dehydrogenase family member 10)
- ATXN2 (ataxin 2)
- CAPN3 (calpain 3)
- CD300LF (CD300 molecule like family member f)
- CHD9 (chromodomain helicase DNA binding protein 9)
- COLEC11 (collectin subfamily member 11)
- CPS1 (carbamoyl-phosphate synthase 1)
- DCHS2 (dachsous cadherin-related 2)
- DHODH (dihydroorotate dehydrogenase (quinone))
- DIP2B (DIP2 acetate--CoA ligase B (putative))
- DOK7 (docking protein 7)
- EPS8L3 (EPS8 signaling adaptor L3)
- FARP2 (FERM, ARH/RhoGEF and pleckstrin domain protein 2)
- FGA (fibrinogen alpha chain)
- FGB (fibrinogen beta chain)
- FGG (fibrinogen gamma chain)
- GALNT2 (polypeptide N-acetylgalactosaminyltransferase 2)
- GIMAP6 (GTPase, IMAP family member 6)
- GSTM5 (glutathione S-transferase mu 5)
- HDLBP (high density lipoprotein binding protein)
- HGFAC (HGF activator)
- HNF4A (hepatocyte nuclear factor 4 alpha)
- HYKK (hydroxylysine kinase)
- IL1R1 (interleukin 1 receptor type 1)
- IL6R (interleukin 6 receptor)
- IRF1 (interferon regulatory factor 1)
- JMJD1C (jumonji domain containing 1C)
- LEPR (leptin receptor)
- LHFPL4 (LHFPL tetraspan subfamily member 4)
- LIPA (lipase A, lysosomal acid type)
- MS4A4A (membrane spanning 4-domains A4A)
- MS4A4E (membrane spanning 4-domains A4E)
- MS4A6A (membrane spanning 4-domains A6A)
- NLRP3 (NLR family pyrin domain containing 3)
- PARP10 (poly(ADP-ribose) polymerase family member 10)
- PCCB (propionyl-CoA carboxylase subunit beta)
- PDIA5 (protein disulfide isomerase family A member 5)
- PKD1L3 (polycystin 1 like 3, transient receptor potential channel interacting)
- PLEC (plectin)
- PPP2R3A (protein phosphatase 2 regulatory subunit B''alpha)
- PRR12 (proline rich 12)
- RAB37 (RAB37, member RAS oncogene family)
- RAB5C (RAB5C, member RAS oncogene family)
- SH2B3 (SH2B adaptor protein 3)
- SLC22A4 (solute carrier family 22 member 4)
- SLC22A5 (solute carrier family 22 member 5)
- SPPL2A (signal peptide peptidase like 2A)
- TMEM87A (transmembrane protein 87A)
- TOMM7 (translocase of outer mitochondrial membrane 7)
- TTC17 (tetratricopeptide repeat domain 17)

Link: https://www.disgenet.org/browser/0/1/0/C0337428
